microRNA set: STON1-GTF2A1L
Species: Homo sapiens
Database: miEAA, miRTarBase mature

microRNAs (1):
- hsa-miR-26b-5p
